Transcription factor: ZNF79 (zinc finger protein 79)
Species: Homo sapiens
Database: ChEA3 tissue library, pancreas
Content: genes co-expressed with the factor in samples of this tissue

Co-expressed genes (300):
ZNF699, ZNF564, ZNF222, TBCEL, TASP1, HELQ, TRIM35, TRIM23, ING3, ZNF615, KANSL2, SOCS4, C3orf38, MRPS31P4, ZBTB14, CEP120, UIMC1, R3HCC1L, FIP1L1, PRIMPOL, AGGF1, RMDN2, IFIT5, CARNMT1, NFXL1,
RC3H2, ZUP1, TMEM170B, ZNF45, TDRD3, GLT1D1, ZNF510, FOXN2, OBI1, ZNF614, H4C1, ZNF304, AC005730.2, MAN1A2, AGTPBP1, KBTBD8, MIER1, SNX2, CDC40, CDYL, H2BC4, RP11-467H10.1, NCOA4, ZNF484, GPBP1,
ZNF227, METTL14, ZNF77, VCPIP1, HIPK3, MINDY3, ZNF287, SHLD3, RP11-724O16.1, EPC2, FAM169A, KDM4C, ZZZ3, SMU1, CNOT8, CRNKL1, BAG5, FAM13B, ZNF654, SCFD1, NLRC4, ZNF410, ANKRD13C, MIS12, ZNF35,
RP11-613M10.8, FAM209A, ACMSD, RELL1, NUP54, GIN1, PARG, WTAP, RP4-559A3.7, POLR2M, ZNF852, SLU7, ABHD17B, SMG8, ZNF148, CCR9, CDKL4, LIN7C, CDKN2AIP, CNOT6L, FBXW7, DENND1B, CSNK1G3, SP3, EAF1,
ERCC6L2, RNF11, ZNF582, DCAF17, TSPAN33, ZNF816, RNF14, ASTE1, GCC1, AP4E1, SAR1A, APPL1, ZNF180, OMA1, ZNF17, VTI1A, ZFX, VPS4B, ZNF267, GABPA, RAB30, PPP4R3B, BZW1P2, ZNF845, SBDSP1,
ZNF350, TNNC2, AP000925.2, ZNF57, CNST, MSANTD4, YPEL5, SETX, NSFP1, TRAPPC8, ZNF230, DDX20, SENP6, PPM1A, DYNC1LI1, ZRANB1, ZNF624, ZNF613, TTC33, RAP1GDS1, SGCZ, ANGPTL5, DYRK1A, MAP2K4, RABEP1,
PIK3CA, FYTTD1, GPR34, ZNF14, RP11-113D6.10, RAB8B, MFSD1, OXNAD1, RNF138, RFESD, SDE2, MTERF1, STRN3, MTRF1L, CDC14A, VPS50, CEP85L, ZBTB11, ZNF25, HOMER1, H4C14, SEPTIN7, KLHL20, SLC25A32, FGFR1OP2,
RP3-354N19.3, TXNDC16, ATF2, RP11-366M4.11, DNAJA2, ATG4A, BRAP, RAB11A, SPAST, CTD-3092A11.3, LYSMD3, TRMT61B, QRSL1, EXOC8, AC127070.1, SPOPL, SHOC2, INSM2, ATE1, CTBP2P2, PITHD1, GAPDHP42, ZNF443, FAM114A2, GZF1,
ZNF625-ZNF20, SLC25A38, SLC9A9, ZNF235, RP11-378J18.6, RP11-167N24.3, SMARCA5, TPTE2P5, MATR3, RP11-483E23.3, DPY19L1P2, BMS1P16, TRAPPC13, GTF2A1, ZNF597, TYW2, IL3, NLRP13, NEK4, ZPBP, ZSCAN20, RBM18, CCT6A2P, OR2U1P, METTL21C,
SP4, RIOK3, SPANXN5, DDX6, SLC9B1P2, FDPSP3, RP11-758G22.2, RP11-449I17.9, GS1-259H13.13, CTC-281M20.3, MGAT4D, SRBD1, NUTF2P4, DCUN1D4, HNRNPA1P19, AC013264.1, POTEB2, AC009518.2, RP4-562J12.1, XXBAC-B476C20.10, SPANXD, PLCL2, LRRC72, FRG2HP, CRYGC,
ARL2BPP10, RP11-515C16.1, KRT8P46, ZBTB1, HDX, AC009518.3, PRKAR1A, HMGB1P32, RP4-799G3.2, ISCA1, RP11-344N17.9, SLC9B1P4, RPL12P28, UBR2, MTND5P7, ARMC8, RP11-39E3.5, ZSCAN12, PAIP2, ZNF143, OSBPL8, CGRRF1, COP1, BCL2L2-PABPN1, ZNF627,
RP11-632K20.7, ZNF491, JAK2, SETD3, RAPGEF6, IMPA1, MTND4P7, HNRNPA1P11, KRT18P24, RP11-9M16.3, RP11-126M14.1, NDUFAF4P1, ACAP2, RP11-488L18.6, SUB1P2, ZNF418, FIG4, RP11-582E3.4, RPL23AP63, PCTP, ZNF81, RP11-670E13.3, ZBTB6, RPL22P19, STAG1
